Organism: Homo sapiens
Source: KEA3, ARCHS4.coexp library
Content: genes co-expressed with the kinase across public RNA-seq samples

Co-expressed genes (300):
SNPH, MYPN, NRXN2, SMPX, DUSP13B, CHRM1, RUNDC3A, MYH2, DHRS7C, ABR, ZNF358, KIF5A, ACO2, MYOM1, CAMK2A, SLC17A7, JPH2, IQSEC3, GRIN1, IL17D, ARHGEF4, PI4KA, ZCCHC24, CPLX2, SRL,
CPLX1, NDRG4, SV2A, FBXL16, ZER1, LMOD1, TNNI2, ADPRHL1, STXBP1, TOM1L2, MAPRE3, MFN2, NYAP1, OPLAH, TXLNB, COX7A1, SHISA4, PPP3R1, CLCN4, GABBR1, S100A1, GDI1, CD99L2, CKMT2, KLC2,
MAPK8IP2, SLN, MYOZ1, MAPK8IP1, PRKACA, PDE2A, NACC2, PPP2R2C, FXYD1, INPP5A, ADD1, TMOD4, TUBA3C, FBP2, RTN2, FAM131B, TNK2, DVL1, FHL1, HPCAL4, NCS1, ABLIM2, GRIP2, TLN2, LRP3,
TEF, ABCA2, TRIM54, SBF1, STX1B, SMIM10L2B, CAMK2B, CCDC180, PIP5K1C, MYOM2, VAMP2, PPFIA4, PLEKHM2, MYH7, MB, HHATL, KCNA2, DGKZ, KCNQ2, PDZD4, ATP2B2, TNNT3, BIN1, NAPB, THRA,
PSD, PHF24, PERM1, MYOM3, PNMA8B, NGEF, BCL2L2, CLIP3, MYL2, CLSTN1, FITM1, KLHL38, TMEM151B, DIRAS1, GNAO1, FAM219A, PPP3CB, OBSCN, ARHGEF25, KCNIP2, SSPN, CASQ1, CNTNAP1, MAP1A, SMCO1,
SCN1B, KIAA0513, PYGM, PHYHIP, CATSPERZ, LMTK3, COQ8A, GPR162, RAB3A, MAPT, CEND1, TUBA3D, SYPL2, DAAM2, COX6A2, EEF1A2, PKD1, SYP, DNM1, TNNC1, OGDH, SMIM10L2A, JPH4, ADSS1, KIF1C,
SYN1, GABRD, TPPP, NFIX, MPRIP, ZBTB47, PPP1R9B, CKM, POLDIP2, AK5, APBB1, OR2C3, STAC3, SMTNL1, RAPGEF4, ACTN2, PLPP7, SEPTIN5, CLSTN3, RYR1, ATP2A2, SLC25A4, BRSK1, MAP4, PLEKHB1,
MYOT, TOLLIP, ENO3, NDRG2, MAP7D1, RHOBTB2, ADAM11, SEMA6C, LDB3, SYNM, ACTA1, DYNLL2, SCN4B, NFE2L1, DUSP26, TUBB4A, CTIF, FAM168A, KCNJ12, SMTNL2, ATP2B3, CDIPTOSP, STMN3, SYNPO, SLC8A2,
PAQR6, RUSC2, MTSS2, CAPN3, CHST1, PPP2R5B, SLC25A23, B3GAT1, MYBPC2, RPH3A, CAMTA2, COBL, ASB10, SNCB, SCAMP5, PDE4DIP, CA11, UNC5A, MYADML2, PALM, PGAM2, RIMS3, TNNT1, FAM163B, TLE5,
LMOD2, DNAJB2, RAB6B, RPL3L, GAS7, LMTK1, MAPK8IP3, SYNGR1, LRRC20, KNDC1, DMTN, DAB2IP, EVI5L, MYLK2, AK1, HCN2, PACSIN1, KCNJ4, FAIM2, ADGRB2, NEURL4, MAP3K10, PRKAR1B, ATP1A3, NCDN,
SULT4A1, OLFM1, CARNS1, SVIL, GABARAPL1, IQSEC2, MYBPC1, DCAF6, SCN4A, AGAP2, CORO6, WDTC1, SLC6A17, LRRC14B, MTURN, TCAP, MBP, SNTA1, NRGN, CADM3, ATP1A2, ANKRD23, OR5BK1P, ASPNAT, CBX7,
DLG4, TMEM38A, KCNJ9, NRAP, HSPA12A, PIP4K2B, DES, MYO18A, CALM3, CAMKK2, RBFOX1, SYN2, DDN, IDS, LYNX1, FHL3, ITPK1, AMPD1, KCNT1, ATP2A1, LGI3, CACNA1S, BSN, KIF1A, HJV

Kinase: PINK1 (PTEN induced kinase 1)
